# ZSCAN21 (zinc finger and SCAN domain containing 21)

Organism: Homo sapiens
Source: ChEA3 tissue library, ovary
Content: genes co-expressed with the factor in samples of this tissue

Co-expressed genes (300):
ORC5, DLD, ELOA, ZKSCAN5, ARPC1A, MRPL50, SCFD1, TMEM60, DERL2, NANP, RAB5A, TCTN3, OXSM, SMIM30, ABITRAM, THAP1, MDH1, MTIF3, TM9SF4, MTERF1, SLC25A13, C16orf46, SLC25A17, HNRNPH2, GMPR2,
RABL3, ACTR10, PLEKHA8P1, FKBP3, RBM18, C14orf119, UBE2V1, CGRRF1, THUMPD3, MARS2, TRMT5, VPS26A, STAMBP, PSMA3, ESD, TIMM23, RP5-1028K7.3, RAB18, RSL1D1, RTRAF, PDZD11, AMZ2, GNG5, DAD1, PPP2R5C,
SDE2, LYSET, VTA1, TRIP4, AAGAB, NDUFV2P1, TMEM216, NOP10, NAA20, IMMP2L, COPS6, RP11-111K18.1, COMMD8, SF3B6, DCPH1, VDAC2, SUMO1, MYL12B, DBI, C1GALT1C1, ASNSD1, IMMT, CLDN12, ZDHHC4, SSBP1,
MOSPD1, BTD, GSKIP, VPS35, AP5M1, METTL18, ATP6V1D, ATPSCKMT, STRAP, SNRNP27, USP10, TXNDC12, ERG28, SDHAF3, C2orf42, DSTN, SEC23B, PSMB5, CIAPIN1, BTF3L4P2, DNAJC8, SNW1, COPS2, REEP5, TIMCC,
AP3M1, ALKBH1, SHLD3, PAIP2, GEMIN7, NDUFB3, COQ10B, PRKRA, MTHFS, SLC25A5, MRPS10, FUNDC1, TCEA1P4, IGBP1, SPATA24, GOLGA7, YTHDF2, PSMB1, GHITM, ORC3, EIF2S1, INTS14, NHEJ1, TAF13, NDUFV2,
PMS2P1, SRPRB, LYSMD3, C2orf76, RAB11A, VTI1B, RRAGB, ENOPH1, TCEAL1, OLA1, JAGN1, ADIPOR1, COMMD3, PSMD10, ZSCAN26, HMG20A, POLR1F, COPS4, RABIF, NBDY, RPP30, LCMT1, VPS45, DGUOK, PEX3,
BCAS2, SH3BGRL, NGDN, MTCH2, ATP6V0E1, CSNK2A1, SKP1, SBDS, SAP18, SEM1, ATP5PO, FASTKD5, TGIF1, BAG5, SETD9, RAMAC, CUL1, BABAM2, ATG5, CNIH1, HSBP1, ARL8B, IST1, HIKESHI, HDDC2,
LRIF1, SNX6, RBM4, TMEM43, PSMA2, BRK1, SLC25A14, CALU, ATP6V1F, CHCHD4, ANKRD40, ANAPC13, NRDC, PRDX3, GABARAPL2, SRSF3, PSMG2, SLC71A1, EIF3I, PDIA6, C10orf88, GPHRB, ANXA7, ASCC1, DYNLL1,
AAAS, DDOST, TMEM50A, MOCS2, PMPCB, MRPL44, OGFOD1, TSN, PSMC2, C1D, KGD4, TXNL1, ING3, NEDD8, TIMM17A, KARS1, CALM2, SRP54, UQCC2, POLR2G, CDC123, RPF2, TMEM230, EEF1E1, TGDS,
FKBPL, ATP5MF, UBE2A, PPP6C, VCPKMT, PDHB, PRPF38A, PPA2, TTC4, PPP2R3C, LAMTOR3, ABCF2, DPM1, ATAD1, PSMF1, PRDX6, DDX50, SFT2D1, KRT10-AS1, LSM6, RAB9A, TSG101, RTCB, RWDD2B, SGCE,
HMGN3, MRPS21, UCHL3, SYPL1, ATP5MK, NUDT15, MORF4L1, TFB2M, ATP6V1E1, NRAS, MAPRE1, TES, CKLF, TIMM8A, POLR2K, ASF1A, NT5C3A, ZNF878, RAD17, SSB, PRELID3B, NECAP1, MED4, RPS25, RBX1,
TIGAR, SRP72, STAM, AC004967.7, C11orf98, AL022067.1, APEX1, TRIAP1, CCDC126, CD58, TBCE, COXFA4, ZNF222, SNX24, ORMDL1, AK6, FARSB, SARNP, PPT1, OIP5, EIF1, GPN1, GGCT, ATP5MJ, CFAP96
